POU4F2 (POU class 4 homeobox 2)
Homo sapiens, ChEA3, Enrichr query co-occurrence library

Content: the 300 genes that most often appear with the factor in gene lists submitted for enrichment analysis

Co-occurring genes (294):
POU4F1, SLC6A2, CACNA1A, ONECUT2, PITX2, NEUROD1, LHFPL3, GBX2, LPAR1, POU4F3, POU3F2, PAX6, PAX3, FOXG1, LHX2, SHOX2, OTX2, INSM1, SOX11, EN1, PCDH8, ELAVL2, EBF1, ZIC1, MAFB,
EOMES, ISL1, NCOA3, EN2, SALL3, LMX1A, FOXD3, OSER1, EGR1, CHD6, LMX1B, EBF3, POU3F3, ALX4, SOX2, PAX7, SOX9, TLX3, NEFM, ZIC2, DMRTA2, NPTX2, SALL1, TFAP2B, FOXA1,
BARX1, NEFL, PHOX2B, ONECUT1, GATA3, MSX2, IRX1, TFAP2A, PRDM16, PAX5, FOS, STMN2, BARHL2, OTP, NR5A1, CRMP1, PAX2, LIN28A, FOXB1, LHX9, POU3F1, BDNF, LHX1, SLIT2, IRX2,
ASCL1, MECOM, TFAP2C, LEF1, MEIS1, GLI2, EMX2, NR2F2, GFI1, CXCL10, PLPPR3, PRRX1, MEIS2, NR4A2, SIM1, ADCYAP1, ATF3, TINAGL1, NR2E1, BCL11A, NEFH, IRX5, NRN1, ESRRG, BHLHE22,
JUN, MNX1, WT1, PRDM13, CYP26B1, ZIC3, HOXD9, KLF4, CELF4, INA, NR5A2, MSX1, PXDN, TWIST1, RBFOX1, ALX1, PRPH, HOXD13, SIX6, AJAP1, NXPH1, ZIC4, OLIG2, FOXC1, RELN,
IRX3, HAND1, PAX9, MYCN, PCDH17, FEZF2, CACNA1B, HOXD10, NEUROG2, ID3, GSX1, TBX15, BHLHE40, CBLN1, DLX2, UNCX, TAC1, COL2A1, HOXD11, TRIM67, IRX4, SLC17A6, EBF2, FOXA2, TBX3,
DLEC1, SOX14, SOX1, LHX8, HOXA5, LGALS12, TBX4, SIX3, SOX17, LOXL2, FOXC2, GATA6, PRMT8, SFRP1, SKOR1, CYP1B1, DLX1, CUX2, HMX1, AURKB, DLK1, GATA4, DLX5, DLGAP2, BCL11B,
LHX4, TBR1, TCERG1L, WNT5A, PTF1A, NHLH2, DPP6, PDGFRA, HOXA2, SIX1, VSX2, ZIC5, PROX1, CDH4, MAF, FOXF1, BARHL1, EGR2, RUNX1T1, GRIK3, GAP43, TBXT, SERPINB8, SLC6A1, TBX20,
SATB2, CDK5R2, INHBB, ID4, FOXD1, DRGX, COL4A2, SP8, ROBO3, ISLR2, FBN2, ZFHX4, EVX1, SGK1, RUNX1, EPHA4, IGSF21, RFX4, SPOCK1, EGFR, NTN1, HOXB8, HOXB2, GAD2, LRP2,
ZFHX3, HAND2, ETS1, PGR, RORA, DACH1, ALK, TLX1, HS3ST2, PITX1, NR2F1, LHX5, SFRP2, PENK, DLX6, LGALSL, BMP2, GAD1, MEOX2, HOXB3, LBX1, PTP4A3, HMGA2, FOXF2, SCRT1,
DCC, CXCR4, LHX3, ADRA2C, MYC, HOXC13, CDH19, VGF, CPEB1, COL1A1, FZD2, CBLN4, TBX5, ACTA1, ELAVL3, NPTX1, DNER, HHAT, SLC12A5, GSX2, EMX1, MYB, OTX1, CELSR1, HOXC4,
SMOC2, DMRT1, VAX1, NMNAT2, MSC, CCN1, NELL1, CRTAC1, PAX8, TMEM132D, CPLX1, CADPS2, NPAS3, NRXN3, ESRRB, EDNRB, GFRA1, PCSK2, NFIB
